TG(14:1(9Z)/18:3(9Z,12Z,15Z)/16:1(9Z))
Homo sapiens, Harmonizome dataset HMDB Metabolites of Enzymes

Link: http://www.hmdb.ca/metabolites/HMDB48254
Set type: metabolite
Association: protein-metabolite associations by manual literature curation
Measurement: association by literature curation

Genes (34):
- APOA1 (apolipoprotein A1)
- APOA4 (apolipoprotein A4)
- APOA5 (apolipoprotein A5)
- APOB (apolipoprotein B)
- APOC3 (apolipoprotein C3)
- APOE (apolipoprotein E)
- CD36 (CD36 molecule (CD36 blood group))
- CEL (carboxyl ester lipase)
- CES1 (carboxylesterase 1)
- CETP (cholesteryl ester transfer protein)
- CPT1A (carnitine palmitoyltransferase 1A)
- CPT1B (carnitine palmitoyltransferase 1B)
- CPT2 (carnitine palmitoyltransferase 2)
- DGAT1 (diacylglycerol O-acyltransferase 1)
- DGAT2 (diacylglycerol O-acyltransferase 2)
- LIPA (lipase A, lysosomal acid type)
- LIPC (lipase C, hepatic type)
- LIPE (lipase E, hormone sensitive type)
- LIPF (lipase F, gastric type)
- LIPG (lipase G, endothelial type)
- LPL (lipoprotein lipase)
- MGLL (monoglyceride lipase)
- MOGAT1 (monoacylglycerol O-acyltransferase 1)
- MOGAT2 (monoacylglycerol O-acyltransferase 2)
- MOGAT3 (monoacylglycerol O-acyltransferase 3)
- MTTP (microsomal triglyceride transfer protein)
- P4HB (prolyl 4-hydroxylase subunit beta)
- PLB1 (phospholipase B1)
- PNLIP (pancreatic lipase)
- PNLIPRP1 (pancreatic lipase related protein 1)
- PNLIPRP2 (pancreatic lipase related protein 2 (gene/pseudogene))
- PNPLA3 (patatin like domain 3, 1-acylglycerol-3-phosphate O-acyltransferase)
- PNPLA4 (patatin like domain 4, phospholipase and triacylglycerol lipase)
- SLC27A1 (solute carrier family 27 member 1)
